Organism: Homo sapiens
Source: Human Protein Atlas (part 7 of 8)

Genes, continued:
- HDAC7: (potential, p 8.09e-4)
- DCHS1: (potential, p 6.05e-4)
- CPM: (validated, p 1.70e-10)
- TM9SF3 (transmembrane 9 superfamily member 3): (potential, p 6.34e-7)
- XRCC5: (validated, p 2.95e-5)
- PIGF: (potential, p 4.58e-6)
- POLG: (potential, p 2.81e-5)
- SPAAR: (potential, p 2.10e-7)
- PPIG: (potential, p 1.44e-5)
- PGRMC2: (validated, p 1.05e-6)
- SUMO1: (potential, p 3.57e-6)
- AK3: (potential, p 5.21e-7)
- C16orf86: (potential, p 1.51e-11)
- ZNF629: (potential, p 5.31e-5)
- PLN: (validated, p 3.91e-4)
- ENOX2: (potential, p 9.99e-7)
- UTP25: (potential, p 4.69e-4)
- CLDN12: (potential, p 1.21e-5)
- TACC1: (validated, p 2.70e-9)
- TVP23C-CDRT4: (potential, p 6.75e-6)
- TNFRSF10A: (validated, p 2.74e-9)
- VPS29: (potential, p 4.87e-4)
- DCTN1: (validated, p 4.45e-9)
- LRRC42: (potential, p 8.29e-4)
- EHD3: (validated, p 5.01e-6)
- MTMR14: (potential, p 9.99e-5)
- CLUH: (potential, p 7.21e-5)
- MSN: (validated, p 2.34e-5)
- KHDRBS1: (potential, p 1.53e-6)
- HCCS: (potential, p 1.98e-8)
- SLC25A23 (solute carrier family 25 member 23): (potential, p 1.39e-9)
- USP11: (validated, p 1.04e-4)
- SLTM: (validated, p 2.69e-5)
- RNF187: (potential, p 2.15e-4)
- WASHC2A: (potential, p 1.34e-4)
- PSMA5: (potential, p 3.41e-5)
- CALHM5 (calcium homeostasis modulator family member 5): (potential, p 8.78e-6)
- ZNF440: (validated, p 3.29e-4)
- MSH2: (potential, p 1.29e-4)
- LRPPRC: (potential, p 6.12e-7)
- CD83: (potential, p 6.59e-5)
- PRDX3: (potential, p 2.12e-8)
- TERF1: (potential, p 2.10e-6)
- TSLIG2: (potential, p 5.04e-5)
- SELP: (validated, p 9.05e-7)
- PIP4K2A: (potential, p 3.63e-7)
- C6orf62: (potential, p 2.85e-4)
- CAMTA2: (validated, p 1.10e-5)
- TRIM4: (potential, p 1.98e-8)
- ARHGAP35: (validated, p 8.75e-9)
- ZNF462: (validated, p 3.96e-6)
- IL6R (interleukin 6 receptor): (potential, p 6.13e-6)
- HLTF: (potential, p 7.14e-4)
- SEPTIN8: (potential, p 1.28e-5)
- EPHA2 (EPH receptor A2): (validated, p 3.23e-5)
- ATXN10: (potential, p 1.88e-7)
- ZNF33A: (potential, p 2.75e-5)
- BDH2: (validated, p 2.02e-14)
- MAGI1: (validated, p 9.05e-6)
- FAAH: (validated, p 7.86e-8)
- ZNF426 (zinc finger protein 426): (validated, p 8.42e-6)
- HRH2: (potential, p 3.05e-5)
- MBTPS2 (membrane bound transcription factor peptidase, site 2): (potential, p 1.63e-5)
- MAT2B (methionine adenosyltransferase 2 non-catalytic beta subunit): (validated, p 5.18e-12)
- QKI: (potential, p 1.29e-5)
- TMEM222: (potential, p 2.64e-4)
- KHNYN (KH and NYN domain containing): (validated, p 4.68e-4)
- TENT4B: (potential, p 2.17e-4)
- NDUFA5: (potential, p 9.10e-10)
- KATNAL1: (potential, p 1.23e-6)
- MIGA2: (potential, p 9.30e-6)
- PIK3CB: (validated, p 4.34e-7)
- CGRRF1: (potential, p 2.99e-7)
- VAPA: (validated, p 1.39e-9)
- RAD51B: (potential, p 7.92e-4)
- ZNF611: (validated, p 4.56e-8)
- GALC: (potential, p 5.11e-6)
- CD2BP2: (potential, p 1.32e-6)
- PARM1: (validated, p 1.06e-5)
- MVB12A: (potential, p 6.20e-6)
- ANO4: (potential, p 3.30e-4)
- C3orf38: (potential, p 2.87e-6)
- LCLAT1: (potential, p 3.22e-5)
- SLC25A25: (potential, p 6.06e-4)
- PDIK1L: (potential, p 1.67e-5)
- STUM: (potential, p 2.93e-4)
- HOXA4: (potential, p 3.81e-4)
- TRABD2B: (validated, p 4.03e-5)
- INSYN2B: (potential, p 7.04e-5)
- SLC35D2: (potential, p 3.48e-9)
- MYH10: (potential, p 6.28e-6)
- NEK9: (potential, p 9.65e-8)
- MARCHF7: (potential, p 9.41e-5)
- ERC1: (potential, p 3.62e-6)
- RWDD4: (potential, p 5.88e-6)
- RPS6KA5: (validated, p 1.06e-4)
- ZNF582: (validated, p 7.91e-6)
- ABI3BP: (potential, p 3.95e-7)
- GIMAP4: (potential, p 3.12e-6)
- YIPF3 (Yip1 domain family member 3): (potential, p 1.48e-4)
- NOVA2: (validated, p 1.18e-5)
- PPP6R3: (potential, p 1.90e-4)
- SLC9A8: (validated, p 4.60e-5)
- TPR: (potential, p 5.85e-4)
- RRM2B: (validated, p 2.67e-7)
- TTC33: (potential, p 1.90e-7)
- PPIP5K2: (potential, p 6.91e-5)
- GALNS: (potential, p 9.52e-4)
- GRIK3: (validated, p 2.93e-5)
- LNX1: (potential, p 7.08e-8)
- PDCD2 (programmed cell death 2): (potential, p 1.80e-4)
- TGFBR1: (potential, p 1.07e-6)
- MOB1B: (potential, p 5.09e-4)
- FBXO38: (potential, p 1.17e-6)
- DRC3: (potential, p 2.53e-6)
- DENND4C: (validated, p 9.02e-9)
- TMEM126A: (potential, p 2.05e-5)
- CPSF2: (potential, p 1.23e-4)
- FRAT2: (potential, p 2.53e-4)
- PDK3: (potential, p 3.47e-6)
- TINAG: (validated, p 3.44e-7)
- GSTK1: (potential, p 3.26e-4)
- SOBP: (validated, p 2.68e-4)
- PRUNE2 (prune homolog 2 with BCH domain): (potential, p 6.04e-11)
- PRKX: (potential, p 2.50e-5)
- DAGLB: (potential, p 4.82e-4)
- GSK3B: (potential, p 1.09e-4)
- STOML2: (potential, p 2.68e-9)
- TMEM150C: (validated, p 3.94e-12)
- SETD7: (potential, p 1.41e-4)
- CRBN: (validated, p 1.75e-7)
- GDF6: (potential, p 1.30e-6)
- CLEC14A: (validated, p 8.49e-10)
- KRIT1: (potential, p 2.18e-6)
- NPEPPS: (potential, p 1.45e-5)
- BLOC1S5: (potential, p 7.01e-7)
- TNFRSF10D: (potential, p 3.47e-4)
- CCDC106: (potential, p 8.84e-9)
- KIF26A (kinesin family member 26A): (validated, p 2.49e-5)
- PNMA2: (potential, p 2.94e-5)
- NAPEPLD: (potential, p 3.35e-8)
- MTNAP1: (potential, p 2.24e-5)
- TRAPPC8: (validated, p 1.30e-6)
- ZSWIM7: (potential, p 3.67e-5)
- EDA2R: (validated, p 1.43e-4)
- TFEC: (potential, p 1.89e-7)
- ADGRG1 (adhesion G protein-coupled receptor G1): (validated, p 5.42e-12)
- KIF3A: (potential, p 1.76e-5)
- MXD4: (potential, p 7.12e-4)
- GATM: (validated, p 4.33e-10)
- ZNF24: (validated, p 4.03e-6)
- OCIAD2: (potential, p 2.01e-6)
- MAX: (potential, p 1.33e-5)
- HIBCH: (validated, p 1.69e-8)
- WDR41: (potential, p 7.60e-5)
- IGFBP7: (potential, p 3.43e-4)
- ENSG00000144785: (potential, p 7.33e-4)
- ZMYM5: (potential, p 2.73e-5)
- SPRYD7: (potential, p 3.54e-7)
- RMP64: (potential, p 2.09e-5)
- ELP2: (validated, p 8.63e-6)
- CCDC89: (potential, p 3.35e-8)
- FOLR1: (potential, p 3.68e-4)
- GALNT14: (validated, p 5.97e-10)
- SLC41A3: (potential, p 1.15e-4)
- RPAIN: (potential, p 7.18e-5)
- KIAA0232: (validated, p 1.41e-6)
- IQCK: (potential, p 1.30e-7)
- BTF3: (potential, p 1.25e-4)
- MED13: (potential, p 9.37e-5)
- ACAT1: (potential, p 1.55e-11)
- EPM2A: (validated, p 7.46e-7)
- DGCR2: (potential, p 1.79e-5)
- RB1CC1: (potential, p 2.74e-4)
- ATP1B1: (potential, p 2.23e-8)
- IKZF2: (potential, p 4.99e-4)
- DDI2: (validated, p 1.91e-6)
- EHD2: (potential, p 1.59e-4)
- GIMAP8: (potential, p 8.89e-9)
- MIPOL1: (potential, p 5.62e-4)
- ZBTB7A: (potential, p 1.56e-4)
- ZNF778: (potential, p 1.06e-5)
- CPQ: (potential, p 1.75e-9)
- CALU: (potential, p 3.91e-4)
- FAR2: (potential, p 3.81e-4)
- ARFGAP2: (potential, p 1.19e-6)
- RNF168: (potential, p 3.39e-4)
- FAM13C: (validated, p 3.74e-4)
- NFYA: (potential, p 9.35e-4)
- SNX1: (validated, p 2.21e-7)
- BSDC1: (potential, p 9.41e-4)
- SOS1: (potential, p 4.63e-6)
- TMEM123: (potential, p 6.89e-5)
- MKRN1: (validated, p 4.14e-7)
- RNF126: (potential, p 1.94e-4)
- PLEKHH2: (validated, p 2.54e-4)
- KTN1: (potential, p 1.20e-5)
- FBXO8: (validated, p 5.03e-9)
- SSRP1: (potential, p 8.80e-5)
- ERLEC1 (endoplasmic reticulum lectin 1): (potential, p 4.94e-5)
- KYAT1: (potential, p 1.22e-4)
- SETBP1: (validated, p 5.78e-7)
- MED1: (potential, p 3.88e-4)
- ABHD13: (potential, p 1.99e-5)
- LRRC4: (potential, p 4.88e-7)
- ZSWIM9: (validated, p 2.68e-5)
- THOC1: (potential, p 9.50e-6)
- PRPSAP2: (validated, p 4.82e-7)
- NLK: (potential, p 3.62e-4)
- RNF152: (validated, p 3.43e-8)
- ENPP2: (potential, p 2.97e-5)
- DUT: (potential, p 3.82e-4)
- NR2F2: (potential, p 4.59e-4)
- UBE2G2: (potential, p 1.76e-6)
- SNX19: (potential, p 4.18e-7)
- NDUFB3: (potential, p 3.00e-4)
- MAPRE1: (potential, p 3.21e-5)
- ANKRD50: (validated, p 3.56e-5)
- HDLBP: (potential, p 9.79e-4)
- NEK11: (potential, p 1.76e-6)
- LYPLA1: (potential, p 9.38e-4)
- UBAP2: (potential, p 3.59e-5)
- PEX7: (potential, p 1.40e-8)
- MAN1A2: (potential, p 2.41e-5)
- RAP1GDS1: (potential, p 1.05e-7)
- AIMP2 (aminoacyl tRNA synthetase complex interacting multifunctional protein 2): (potential, p 9.30e-5)
- SOX13: (potential, p 5.57e-8)
- SUSD6: (potential, p 1.10e-5)
- ATP13A2: (potential, p 4.23e-4)
- ESRRA: (potential, p 5.69e-6)
- MEX3C (mex-3 RNA binding family member C): (potential, p 3.22e-5)
- VASH1 (vasohibin 1): (potential, p 4.68e-4)
- BLTP3A: (potential, p 2.00e-4)
- NFASC (neurofascin): (potential, p 3.61e-4)
- RBP7: (validated, p 1.48e-9)
- VPS13C: (potential, p 1.72e-6)
- GPKOW: (potential, p 2.45e-4)
- RORA: (validated, p 2.45e-9)
- LMBR1: (potential, p 5.45e-7)
- C2CD4C: (potential, p 3.92e-5)
- TCIM: (validated, p 1.17e-4)
- FUT3: (potential, p 9.17e-8)
- L3MBTL4 (L3MBTL histone methyl-lysine binding protein 4): (potential, p 3.86e-4)
- EPS8: (potential, p 8.22e-8)
- ACSM2B: (potential, p 8.87e-5)
- RERGL: (validated, p 5.69e-5)
- COMMD10: (potential, p 3.52e-7)
- ANAPC16: (potential, p 2.15e-6)
- MBP: (potential, p 5.63e-10)
- COMMD6: (potential, p 5.81e-4)
- PRPF40A: (potential, p 8.93e-6)
- PANK3: (potential, p 1.79e-5)
- DAP (death associated protein): (potential, p 2.68e-5)
- ZXDB: (potential, p 6.71e-6)
- GNAQ (G protein subunit alpha q): (validated, p 6.35e-7)
- TSNAX: (potential, p 7.95e-7)
- NCKAP5: (potential, p 3.45e-9)
- RSL24D1: (validated, p 4.95e-7)
- RPL17-C18orf32: (potential, p 7.53e-8)
- WDSUB1 (WD repeat, sterile alpha motif and U-box domain containing 1): (potential, p 2.59e-7)
- KRR1: (potential, p 7.27e-7)
- AP5M1: (potential, p 2.36e-9)
- SRPK2 (SRSF protein kinase 2): (potential, p 8.81e-5)
- CHODL: (potential, p 3.84e-4)
- ZZEF1: (potential, p 1.62e-5)
- ZNF17: (potential, p 6.26e-7)
- RIMKLA: (validated, p 7.11e-12)
- ALG5: (potential, p 2.56e-10)
- POR: (potential, p 3.95e-6)
- IKBKB (inhibitor of nuclear factor kappa B kinase subunit beta): (potential, p 1.60e-5)
- DNAJB4: (validated, p 1.94e-6)
- LAMP2: (potential, p 1.14e-5)
- MERTK (MER proto-oncogene, tyrosine kinase): (potential, p 2.36e-6)
- CD99L2 (CD99 molecule like 2): (potential, p 2.38e-4)
- JAG2: (validated, p 6.73e-7)
- ADH5: (validated, p 1.66e-10)
- SMIM14: (potential, p 9.97e-7)
- HSPD1: (potential, p 6.64e-5)
- CCAR2: (potential, p 6.80e-7)
- ST8SIA4: (potential, p 3.79e-5)
- CNOT8 (CCR4-NOT transcription complex subunit 8): (potential, p 6.26e-6)
- ANPEP (alanyl aminopeptidase, membrane): (potential, p 5.54e-7)
- EXOC5: (potential, p 1.12e-5)
- ZW10 (zw10 kinetochore protein): (potential, p 8.28e-7)
- TMBIM4: (potential, p 1.68e-7)
- SPAG9 (sperm associated antigen 9): (validated, p 2.44e-7)
- ERCC5: (validated, p 4.22e-7)
- ATP2A2: (potential, p 3.94e-5)
- PIGQ: (potential, p 4.84e-4)
- ZDHHC14: (potential, p 1.09e-5)
- CRIM1: (potential, p 2.66e-9)
- SNF8 (SNF8 subunit of ESCRT-II): (potential, p 4.13e-4)
- PTCD2: (potential, p 4.94e-7)
- HPCAL1: (potential, p 3.44e-4)
- BRD2: (potential, p 1.83e-7)
- WWC2 (WW and C2 domain containing 2): (validated, p 2.11e-9)
- HIF1AN: (potential, p 2.03e-5)
- TGFB2: (potential, p 9.65e-5)
- UBE2E2: (potential, p 4.20e-5)
- VPS35L: (potential, p 8.17e-9)
- TMEM25: (validated, p 3.53e-9)
- FKBP15: (potential, p 2.94e-4)
- VPS54: (potential, p 8.55e-7)
- RNF144B: (potential, p 2.33e-4)
- RAB18: (potential, p 6.43e-8)
- ALCAM: (potential, p 7.99e-7)
- IMPA1: (potential, p 7.24e-4)
- ATF6: (potential, p 9.62e-5)
- ZNF655: (potential, p 3.60e-6)
- DLG1: (potential, p 4.02e-5)
- PSEN1 (presenilin 1): (potential, p 3.35e-7)
- ADCY1: (validated, p 3.29e-5)
- RIPOR2: (potential, p 3.94e-5)
- C1orf198: (potential, p 6.73e-4)
- WDR45: (potential, p 9.64e-4)
- SLC26A1: (potential, p 6.92e-4)
- MECP2: (potential, p 2.33e-6)
- KPNA1: (potential, p 1.44e-5)
- ILDR2: (potential, p 1.54e-5)
- USP4: (potential, p 6.08e-5)
- ANKMY2: (potential, p 4.80e-6)
- TRAPPC2L: (potential, p 1.07e-8)
- KANSL1 (KAT8 regulatory NSL complex subunit 1): (potential, p 1.84e-4)
- FMO1: (potential, p 2.83e-9)
- OARD1 (O-acyl-ADP-ribose deacylase 1): (validated, p 3.05e-7)
- ZBTB4: (validated, p 6.23e-9)
- AOX1: (potential, p 3.78e-8)
- MMP24 (matrix metallopeptidase 24): (potential, p 9.37e-9)
- ZBTB7B: (potential, p 4.14e-5)
- LUZP1: (validated, p 3.92e-7)
- SLC30A5: (potential, p 9.42e-4)
- STK32B: (validated, p 2.37e-12)
- RHBDD1: (potential, p 3.43e-6)
- PEAK1: (validated, p 3.10e-5)
- ZWINT: (potential, p 2.21e-4)
- TMTC2 (transmembrane O-mannosyltransferase targeting cadherins 2): (validated, p 1.27e-9)
- SURF2: (potential, p 8.65e-4)
- PPFIA1: (potential, p 9.74e-7)
- PALS2: (potential, p 3.67e-8)
- CHAMP1: (potential, p 2.55e-6)
- PDE12: (potential, p 5.39e-7)
- PELI2: (validated, p 8.33e-9)
- PRDX4: (potential, p 7.58e-6)
- AGFG1: (potential, p 5.29e-5)
- MGAM: (potential, p 2.74e-12)
- VRK1: (potential, p 2.03e-7)
- RBPJ: (potential, p 7.73e-4)
- MOSPD1: (potential, p 4.31e-6)
- YAF2: (potential, p 8.79e-4)
- PRMT2: (potential, p 5.89e-4)
- DNAJC17: (potential, p 9.19e-6)
- TBK1 (TANK binding kinase 1): (potential, p 4.24e-9)
- RBSN: (potential, p 4.26e-5)
- CPEB4: (potential, p 1.20e-8)
- ZNF592: (validated, p 1.97e-4)
- FAM53B: (validated, p 3.98e-8)
- LEPROTL1: (validated, p 2.94e-7)
- EIF2S2: (potential, p 3.96e-4)
- ZBTB10 (zinc finger and BTB domain containing 10): (validated, p 4.41e-8)
- TIMP4 (TIMP metallopeptidase inhibitor 4): (potential, p 9.44e-8)
- KCNAB1: (validated, p 1.20e-8)
- NHSL3: (potential, p 9.29e-4)
- RNMT: (potential, p 1.60e-4)
- UBN1: (validated, p 4.31e-4)
- NOX4: (potential, p 1.02e-5)
- TMEM203: (potential, p 4.53e-5)
- ERBIN: (potential, p 8.24e-7)
- JMJD1C: (validated, p 3.47e-6)
- NPAT: (potential, p 2.79e-8)
- DNAAF2: (potential, p 8.49e-7)
- CTDSPL: (validated, p 7.54e-10)
- ELK4: (potential, p 6.18e-4)
- ATP6V1G1: (potential, p 6.20e-9)
- SCRN3: (potential, p 1.95e-7)
- SLC5A12 (solute carrier family 5 member 12): (validated, p 1.88e-8)
- MEF2D (myocyte enhancer factor 2D): (potential, p 2.39e-6)
- PRKDC: (potential, p 3.76e-4)
- ZNF461 (zinc finger protein 461): (potential, p 3.47e-5)
- CXCL14: (potential, p 1.16e-5)
- MTMR11 (myotubularin related protein 11): (validated, p 2.27e-8)
- NUP62CL: (potential, p 1.54e-6)
- HNRNPLL: (potential, p 3.92e-4)
- INPP4B (inositol polyphosphate-4-phosphatase type II B): (validated, p 1.09e-6)
- PEX2: (potential, p 2.70e-8)
- PPFIBP1: (validated, p 1.72e-7)
- CRYZL1: (potential, p 1.91e-5)
- FBXL5: (validated, p 3.68e-9)
- NR3C1: (potential, p 9.64e-5)
- USP8: (potential, p 6.74e-7)
- HMCN1: (validated, p 8.15e-9)
- SLC10A7: (potential, p 8.44e-5)
- IL36R: (potential, p 1.43e-4)
- SMTN: (validated, p 5.73e-5)
- EAF2: (potential, p 3.43e-4)
- DSG2: (potential, p 2.68e-7)
- RNF180: (validated, p 5.68e-5)
- SOX7 (SRY-box transcription factor 7): (validated, p 4.41e-4)
- L3MBTL3: (potential, p 4.65e-4)
- ZNF710: (potential, p 2.93e-4)
- KLF4: (validated, p 2.11e-5)
- ANGPTL3 (angiopoietin like 3): (validated, p 7.27e-6)
- TLK1: (potential, p 5.53e-5)
- CD34: (validated, p 1.17e-7)
- ZNF436: (potential, p 4.27e-4)
- MEF2A: (potential, p 3.69e-6)
- PNPLA4: (potential, p 1.34e-12)
- SERINC3: (potential, p 6.65e-6)
- SVBP: (potential, p 1.70e-4)
- ESD (esterase D): (potential, p 1.21e-11)
- PRKCD: (potential, p 8.14e-6)
- SEC24B: (validated, p 2.87e-8)
- SOX17: (validated, p 6.22e-6)
- SPRY2: (validated, p 4.41e-5)
- FBXO3: (validated, p 3.88e-13)
- DIP2B: (potential, p 1.13e-5)
- MTHFR: (validated, p 2.31e-6)
- VCL: (potential, p 5.98e-4)
- ALDH3A2: (validated, p 1.15e-10)
- ZNF764: (potential, p 2.69e-5)
- OPTN: (potential, p 1.48e-4)
- ZFYVE9: (validated, p 2.62e-7)
- CHST9: (potential, p 1.49e-4)
- ZNF747: (potential, p 8.64e-6)
- METTL15: (potential, p 5.19e-7)
- PHOSPHO2: (potential, p 2.61e-8)
- COQ5: (validated, p 1.07e-4)
- ZNF175: (validated, p 4.93e-5)
- IFIT3: (potential, p 3.05e-4)
- ISCA2: (potential, p 3.94e-6)
- DLL4 (delta like canonical Notch ligand 4): (validated, p 7.71e-4)
- AK4: (potential, p 4.86e-6)
- ADGRG6: (potential, p 9.25e-4)
- RASIP1: (validated, p 1.73e-8)
- CES2: (potential, p 1.53e-7)
- SPIRE1: (potential, p 1.18e-4)
- PKLR: (potential, p 7.04e-7)
- FNDC3A: (potential, p 2.37e-6)
- RGCC: (validated, p 3.81e-11)
- SEPTIN2: (potential, p 8.54e-5)
- PGM5 (phosphoglucomutase 5): (validated, p 8.13e-8)
- MAP3K4: (potential, p 1.85e-8)
- EIF1AX: (potential, p 3.80e-6)
- ZC3H10: (potential, p 1.09e-4)
- BCKDHA: (potential, p 1.65e-9)
- TPK1: (potential, p 2.79e-5)
- ST3GAL1: (potential, p 1.47e-4)
- EPB41L1: (validated, p 4.67e-10)
- PARP14: (potential, p 2.15e-8)
- LASP1: (potential, p 5.22e-5)
- PTK2: (validated, p 2.39e-5)
- ZXDA (zinc finger X-linked duplicated A): (potential, p 1.19e-8)
- CARD10 (caspase recruitment domain family member 10): (potential, p 3.84e-6)
- RFX1: (potential, p 1.48e-4)
- SLC45A1: (potential, p 1.04e-4)
- MTHFSD: (potential, p 4.55e-4)
- ADNP2: (potential, p 2.64e-4)
- EXOC8: (potential, p 5.72e-6)
- DPH1: (potential, p 2.77e-5)
- LRRC51: (validated, p 6.53e-4)
- NUP153: (potential, p 1.53e-5)
- ABCD3: (potential, p 8.42e-8)
- DCTPP1: (potential, p 2.21e-7)
- STBD1: (potential, p 9.72e-5)
- APP: (validated, p 8.44e-9)
- PKN1: (potential, p 7.65e-4)
- PHPT1: (potential, p 1.12e-5)
- RERE: (potential, p 3.39e-6)
- ATP6AP2: (potential, p 3.99e-6)
- PSME3: (potential, p 5.08e-5)
- NOB1: (potential, p 5.03e-5)
- SLC35B3: (potential, p 5.28e-4)
- PDSS2: (validated, p 6.86e-7)
- KLF5: (potential, p 9.49e-5)
- SCARB2: (potential, p 5.86e-7)
- ALDH9A1: (potential, p 2.64e-7)
- BACE1: (potential, p 2.18e-5)
- BRI3BP: (potential, p 1.36e-5)
- SAMD8: (potential, p 3.88e-4)
- GAB2: (validated, p 6.27e-7)
- ETFRF1: (potential, p 1.85e-5)
- IRAG1: (validated, p 6.07e-5)
- PSPC1 (paraspeckle component 1): (potential, p 9.17e-4)
- SDK1: (potential, p 5.80e-4)
- C14orf180: (potential, p 7.03e-5)
- ZNF541: (potential, p 6.79e-6)
- C6orf120: (potential, p 6.71e-5)
- HELZ: (potential, p 1.10e-4)
- KRABD3: (potential, p 2.60e-4)
- RSRC2 (arginine and serine rich coiled-coil 2): (potential, p 1.20e-4)
- NRIP1: (potential, p 7.26e-5)
- ITPRIP (inositol 1,4,5-trisphosphate receptor interacting protein): (validated, p 2.58e-5)
- FIS1: (potential, p 2.03e-6)
- TANGO6: (potential, p 3.59e-7)
- AGK: (potential, p 1.25e-4)
- MORF4L1: (validated, p 1.03e-8)
- CNOT6: (potential, p 3.58e-7)
- DMAC2L (distal membrane arm assembly component 2 like): (potential, p 6.27e-8)
- SUCNR1: (potential, p 8.07e-5)
- PDGFC (platelet derived growth factor C): (validated, p 5.03e-10)
- SMIM12: (validated, p 8.75e-9)
- GATA2: (validated, p 3.14e-5)
- MFAP1 (microfibril associated protein 1): (validated, p 2.07e-9)
- ALKBH4 (alkB homolog 4, lysine demethylase): (potential, p 1.96e-4)
- URI1: (potential, p 5.53e-4)
- ELF1: (potential, p 3.27e-10)
- UBXN8: (potential, p 6.95e-6)
- RFXAP: (potential, p 3.48e-4)
- ZNG1C: (potential, p 6.29e-5)
- ZNF880: (potential, p 1.33e-5)
- PPARGC1A (PPARG coactivator 1 alpha): (potential, p 2.41e-12)
- NEURL1B: (potential, p 2.17e-4)
- UBE2N: (potential, p 1.68e-7)
- SLC13A1: (potential, p 2.67e-7)
- MLH3: (potential, p 3.78e-10)
- SLC51B: (potential, p 8.40e-7)
- IRAG2: (potential, p 4.58e-5)
- DLST: (potential, p 5.55e-8)
- SPX: (validated, p 5.81e-5)
- INO80C: (validated, p 1.43e-5)
- TUBGCP3: (potential, p 5.19e-5)
- DOCK8: (validated, p 2.87e-9)
- GCNT2: (potential, p 2.43e-6)
- CMPK1: (potential, p 5.04e-6)
- RALGAPA1: (potential, p 9.66e-6)
- QRSL1: (potential, p 1.01e-6)
- SNAP47: (potential, p 3.34e-4)
- TBCD: (potential, p 2.74e-4)
- THBS1: (validated, p 1.67e-4)
- STK40: (potential, p 8.76e-4)
- PTPN12: (potential, p 4.67e-4)
- TAF3: (validated, p 2.94e-5)
- RPL36AL: (potential, p 4.78e-6)
- ZNF561: (potential, p 1.53e-6)
- HNF4G: (potential, p 2.67e-8)
- CLEC18B: (validated, p 8.32e-7)
- SGMS1: (potential, p 1.14e-8)
- PHLDB1 (pleckstrin homology like domain family B member 1): (potential, p 3.16e-4)
- GRAMD1C: (potential, p 1.07e-10)
- L2HGDH: (validated, p 3.20e-6)
- GAS6: (potential, p 1.82e-4)
- DPYS: (potential, p 4.90e-6)
- TOX4: (potential, p 6.51e-6)
- C14orf119: (potential, p 1.36e-6)
- MFAP3L: (validated, p 1.02e-8)
- UBTD2: (potential, p 3.02e-5)
- EVA1A: (potential, p 2.96e-6)
- DNAJC6: (potential, p 1.17e-4)
- EFCAB6: (validated, p 4.00e-8)
- DNAJC27: (validated, p 5.57e-5)
- SH3BP4: (validated, p 3.18e-7)
- WRAP53: (potential, p 9.41e-4)
- VPS39: (potential, p 3.93e-6)
- MED21: (validated, p 1.10e-7)
- HYAL1: (potential, p 7.14e-10)
- RAB11FIP1 (RAB11 family interacting protein 1): (potential, p 6.94e-6)
- THAP5: (potential, p 6.44e-8)
- HGSNAT (heparan-alpha-glucosaminide N-acetyltransferase): (potential, p 3.39e-6)
- GNB1 (G protein subunit beta 1): (potential, p 2.03e-6)
- CWC27: (potential, p 2.50e-6)
- SLC38A1: (potential, p 9.92e-5)
- ARFGAP3: (validated, p 8.04e-6)
- ZNF521: (potential, p 1.84e-6)
- ZNF484: (validated, p 2.31e-6)
- MYO1D: (potential, p 4.73e-6)
- ACSL4: (potential, p 6.78e-4)
- RNF130: (potential, p 1.01e-7)
- PDPK1: (potential, p 1.98e-8)
- TRAPPC6A: (potential, p 5.60e-7)
- FCHSD2: (potential, p 3.15e-5)
- ZNRD2: (potential, p 2.88e-4)
- ZC3H7A: (potential, p 3.02e-4)
- SEC31A (SEC31 homolog A, COPII component): (potential, p 1.77e-5)
- MYOM1: (validated, p 1.07e-5)
- HSDL2: (validated, p 9.69e-11)
- FRS2: (potential, p 3.27e-4)
- GIT2: (potential, p 1.20e-5)
- NUCB2: (potential, p 5.92e-4)
- AKTIP: (potential, p 9.77e-14)
- CRACDL: (potential, p 2.77e-9)
- GALNT18: (potential, p 3.08e-6)
- AVPR1B: (validated, p 1.65e-6)
- COMMD3: (potential, p 4.56e-6)
- GTF3C5: (potential, p 7.64e-5)
- SELENOI: (potential, p 7.45e-5)
- ZHX1: (potential, p 1.22e-5)
- MCCC1: (potential, p 8.81e-9)
- GPIHBP1: (validated, p 2.82e-7)
- HNRNPA3: (potential, p 1.93e-4)
- AEN: (potential, p 2.36e-4)
- HOXD8: (validated, p 1.81e-6)
- TSG101: (potential, p 1.74e-6)
- ADGRL4: (potential, p 1.37e-8)
- LRRC8C: (potential, p 1.09e-6)
- CAPN7: (potential, p 7.12e-7)
- CASQ2: (validated, p 3.87e-6)
- TIRAP: (validated, p 4.15e-8)
- MICAL3: (potential, p 2.53e-4)
- MAPKAP1: (potential, p 6.63e-4)
- FAM135A: (validated, p 2.23e-5)
- PIGV: (validated, p 1.55e-12)
- STAM2: (validated, p 6.46e-7)
- FZD5: (potential, p 1.07e-6)
- SEH1L: (potential, p 1.81e-4)
- RRAGD: (validated, p 2.57e-8)
- KAT7: (validated, p 1.36e-5)
- TRPM7 (transient receptor potential cation channel subfamily M member 7): (potential, p 4.75e-4)
- ANKHD1-EIF4EBP3 (ANKHD1-EIF4EBP3 readthrough): (potential, p 1.68e-7)
- RBFA: (potential, p 3.14e-4)
- PRIM1: (potential, p 1.44e-4)
- EXTL3: (potential, p 1.19e-6)
- PPP1R8: (potential, p 3.33e-7)
- PIP4K2B (phosphatidylinositol-5-phosphate 4-kinase type 2 beta): (potential, p 1.78e-4)
- ARID4A: (validated, p 1.24e-5)
- UTP18: (potential, p 6.56e-6)
- ENSG00000285253: (validated, p 8.01e-6)
- NSL1: (potential, p 1.82e-6)
- TPSAB1: (validated, p 3.19e-5)
- ZKSCAN1: (potential, p 5.79e-4)
- RAI14: (potential, p 7.36e-5)
- RACK1: (potential, p 9.70e-5)
- STK25: (potential, p 6.66e-7)
- SPTLC2: (validated, p 4.42e-6)
- ABLIM2: (potential, p 7.69e-4)
- RGP1: (validated, p 2.53e-10)
- PTP4A1: (potential, p 4.94e-5)
- G3BP1 (G3BP stress granule assembly factor 1): (potential, p 5.29e-6)
- CALCRL: (validated, p 1.58e-10)
- HBA2: (potential, p 1.29e-4)
- VPS51: (potential, p 2.37e-10)
- BCL9: (potential, p 3.61e-4)
- ARMCX1: (potential, p 2.43e-5)
- CRKL: (potential, p 3.12e-4)
- TINF2: (potential, p 9.27e-4)
- COL4A3: (potential, p 6.31e-6)
- PAIP2 (poly(A) binding protein interacting protein 2): (potential, p 8.10e-8)
- SMIM10L2A: (potential, p 6.97e-6)
- CACUL1 (CDK2 associated cullin domain 1): (potential, p 3.45e-4)
- UGT2A3: (potential, p 1.40e-8)
- DORIP1: (potential, p 2.38e-4)
- ALG9: (potential, p 2.86e-6)
- STT3A: (potential, p 6.45e-5)
- PDGFB: (validated, p 4.90e-9)
- CDNF: (potential, p 5.32e-4)
- BEX4: (potential, p 3.60e-7)
- SMARCA5: (validated, p 2.03e-6)
- EFNB1: (potential, p 3.51e-4)
- CD207: (potential, p 9.63e-7)
- MAGT1: (potential, p 5.37e-8)
- SEC24C: (potential, p 1.01e-4)
- RITA1: (potential, p 7.67e-4)
- TMX2: (potential, p 2.13e-4)
- PPP5C (protein phosphatase 5 catalytic subunit): (potential, p 8.55e-5)
- BMP4: (potential, p 3.70e-4)
- ANXA7: (potential, p 4.47e-8)
- PRPF38A: (potential, p 3.21e-5)
- BIVM: (potential, p 1.66e-4)
- TNFAIP1: (validated, p 4.46e-5)
- SMDT1: (validated, p 1.01e-6)
- ZDHHC21: (potential, p 9.57e-7)
- ABI1: (potential, p 1.75e-7)
- SLC25A26: (potential, p 4.02e-7)
- NOTCH1: (validated, p 9.19e-6)
- PPP3CA: (potential, p 1.55e-5)
- ADCY6: (validated, p 9.71e-6)
- PATJ: (validated, p 1.46e-5)
- TIMM21: (potential, p 8.43e-4)
- ARHGAP32: (potential, p 5.22e-7)
- PPP1R13B: (validated, p 6.38e-8)
- POLR1E: (validated, p 2.51e-8)
- GNG10: (potential, p 2.60e-4)
- ALKBH8: (potential, p 4.35e-5)
- RGL2: (potential, p 6.12e-9)
- TAB2: (potential, p 1.29e-6)
- CDH24: (potential, p 7.39e-4)
- SDHD: (potential, p 3.67e-10)
- NETO2: (potential, p 5.16e-4)
- TANC1: (validated, p 5.39e-8)
- CYP7B1: (potential, p 6.39e-6)
- PEX12: (potential, p 3.12e-7)
- CC2D2A: (validated, p 2.88e-6)
- CDKL1: (validated, p 5.70e-6)
- RIT1 (Ras like without CAAX 1): (validated, p 1.33e-10)
- ALDH8A1: (potential, p 3.12e-5)
- TMBIM1 (transmembrane BAX inhibitor motif containing 1): (validated, p 6.97e-11)
- PRPS1: (potential, p 1.18e-4)
- NAF1: (validated, p 2.50e-7)
- PYURF: (potential, p 2.75e-6)
- ZMYM2 (zinc finger MYM-type containing 2): (potential, p 1.92e-5)
- MPI: (validated, p 3.09e-7)
- PATL1: (potential, p 7.18e-4)
- LAP3: (potential, p 9.89e-5)
- BLTP1: (validated, p 5.88e-7)
- RARA: (potential, p 9.68e-4)
- ISCA1: (validated, p 7.73e-9)
- IRF2BP2: (validated, p 6.33e-7)
- CYSLTR1: (potential, p 4.83e-6)
- SGSM1: (validated, p 2.12e-7)
- SEC16A: (potential, p 2.43e-5)
- TSPYL1: (validated, p 9.45e-11)
- ITGA8: (validated, p 1.19e-13)
- EMX1: (potential, p 1.65e-4)
- KDM2A: (potential, p 5.51e-4)
- CRADD: (potential, p 8.21e-12)
- BCAM: (validated, p 5.04e-6)
- NDEL1: (validated, p 1.82e-5)
- DARS2: (potential, p 1.01e-4)
- SIRT1: (potential, p 2.32e-6)
- RNF170: (potential, p 4.52e-6)
- TERF2: (validated, p 3.08e-4)
- CAAP1: (potential, p 2.93e-8)
- PHF23: (potential, p 1.71e-4)
- GNG2: (potential, p 6.46e-4)
- KCNC4: (potential, p 9.91e-5)
- MEPCE: (potential, p 1.22e-6)
- ASL (argininosuccinate lyase): (potential, p 2.48e-6)
- MORN1: (potential, p 3.61e-4)
- TMCO4: (potential, p 2.22e-8)
- TEKT2: (potential, p 1.87e-5)
- SMC5: (validated, p 6.63e-5)
- MYL5: (potential, p 2.22e-4)
- SFR1: (potential, p 3.49e-7)
- YAE1: (potential, p 1.28e-6)
- SPRYD3: (potential, p 7.71e-9)
- GLYATL1 (glycine-N-acyltransferase like 1): (potential, p 1.12e-10)
- OXCT1: (potential, p 5.36e-6)
- CREBBP: (validated, p 1.90e-6)
- HSBP1: (potential, p 2.57e-4)
- NRAS: (potential, p 3.94e-7)
- PELI3: (potential, p 3.01e-5)
- CPLANE2: (validated, p 6.32e-11)
- TAL1: (validated, p 2.76e-6)
- TRIOBP: (potential, p 4.14e-5)
- NONO: (validated, p 1.18e-5)
- MYO1C: (potential, p 6.17e-6)
- PRPF18: (potential, p 3.54e-8)
- ZNF615: (validated, p 2.77e-6)
- TEC: (potential, p 6.15e-5)
- GRB7: (potential, p 2.10e-4)
- SLC47A1: (validated, p 1.25e-9)
- TCF20: (potential, p 1.22e-5)
- ZSCAN29: (potential, p 3.08e-4)
- KLF10: (potential, p 1.75e-6)
- SLC20A2: (potential, p 3.91e-6)
- IGF2R: (potential, p 1.61e-6)
- RGN: (potential, p 4.64e-6)
- MCM7: (potential, p 3.26e-5)
- DNAJC11: (potential, p 4.16e-5)
- HMGN2: (potential, p 3.08e-5)
- PDK2: (validated, p 1.42e-6)
- LCA5: (validated, p 5.04e-4)
- SEC63: (potential, p 9.12e-5)
- CBL: (validated, p 3.43e-4)
- C1orf115: (validated, p 1.24e-7)
- PSMD5: (potential, p 2.84e-5)
- MEI4: (potential, p 1.04e-4)
- BAG3: (potential, p 6.13e-8)
- AFDN: (potential, p 1.65e-5)
- LOC128706665 (uncharacterized LOC128706665): (potential, p 6.45e-4)
- EPHA7: (potential, p 8.69e-5)
- PMEL (premelanosome protein): (potential, p 9.28e-4)
- ARSK: (potential, p 1.09e-4)
- CRYBG1: (potential, p 4.66e-6)
- DSTN: (potential, p 1.22e-7)
- PIGA: (potential, p 1.04e-6)
- TRIM7: (potential, p 8.71e-4)
- NCKAP1: (validated, p 7.02e-7)
- CLIC1 (CLIC family member 1): (potential, p 6.32e-4)
- RWDD1 (RWD domain containing 1): (potential, p 1.51e-4)
- CCNB1IP1: (potential, p 2.75e-4)
- AKAP7 (A-kinase anchoring protein 7): (potential, p 5.19e-4)
- ZNF12: (potential, p 1.74e-4)
- NOC3L: (potential, p 3.84e-5)
- PBX1: (validated, p 1.08e-5)
- DPP8: (validated, p 3.31e-4)
- CYC1: (potential, p 8.14e-4)
- TPRG1L: (validated, p 4.73e-13)
- ANKH: (validated, p 3.66e-5)
- PDRG1: (potential, p 1.45e-4)
- GBA1: (potential, p 3.03e-4)
- TCF25: (potential, p 3.51e-5)
- POLL: (potential, p 1.37e-4)
- SORT1: (validated, p 2.94e-4)
- PROS1: (potential, p 3.02e-7)
- ISY1: (potential, p 3.38e-4)
- SLC66A2: (potential, p 5.99e-5)
- C1orf74: (potential, p 6.17e-5)
- SUMF2: (potential, p 5.63e-6)
- MYNN (myoneurin): (potential, p 1.46e-4)
- PEDS1-UBE2V1 (PEDS1-UBE2V1 readthrough): (potential, p 2.70e-5)
- GAS2L3: (potential, p 6.82e-4)
- ZNF549: (validated, p 1.46e-7)
- HID1: (potential, p 4.18e-6)
- WDR33: (validated, p 6.94e-5)
- CREB3L2: (potential, p 4.84e-4)
- ABHD14B: (potential, p 2.68e-4)
- MAST4: (potential, p 3.17e-8)
- UROD: (potential, p 1.39e-5)
- LURAP1L: (validated, p 5.41e-6)
- ZRANB1: (potential, p 6.93e-6)
- CTSE: (potential, p 4.11e-4)
- BRD8: (validated, p 8.06e-4)
- LBH: (validated, p 2.31e-6)

Gene class: Favorable prognostic genes in Kidney Renal Clear Cell Carcinoma (TCGA)
